Set: arterial tortuosity syndrome
Species: Homo sapiens
Database: Harmonizome dataset DISEASES Text-mining Gene-Disease Association Evidence Scores
Description: A connective tissue disease that is characterized by elongation and generalized tortuosity of the major arteries including the aorta. (Human Disease Ontology, DOID_0050645)
Set type: disease
Association: gene-disease associations from automated text-mining of biomedical literature
Measurement: association by text-mining

Genes (25):
- SLC2A10 (solute carrier family 2 member 10)
- COL5A3 (collagen type V alpha 3 chain)
- COL5A2 (collagen type V alpha 2 chain)
- EFEMP2 (EGF-like fibulin extracellular matrix protein 2)
- ELN (elastin)
- COL5A1 (collagen type V alpha 1 chain)
- TNXB (tenascin XB)
- TGFBR1 (transforming growth factor beta receptor 1)
- ACTA2 (actin alpha 2, smooth muscle)
- TNXA (tenascin XA (pseudogene))
- FBLN5 (fibulin 5)
- COL6A2 (collagen type VI alpha 2 chain)
- KCNB1 (potassium voltage-gated channel subfamily B member 1)
- ADAMTS4 (ADAM metallopeptidase with thrombospondin type 1 motif 4)
- COL3A1 (collagen type III alpha 1 chain)
- MYLK (myosin light chain kinase)
- COL6A1 (collagen type VI alpha 1 chain)
- MYH11 (myosin heavy chain 11)
- SMAD7 (SMAD family member 7)
- COL2A1 (collagen type II alpha 1 chain)
- ADAMTS2 (ADAM metallopeptidase with thrombospondin type 1 motif 2)
- TGFB1 (transforming growth factor beta 1)
- COL1A1 (collagen type I alpha 1 chain)
- COL1A2 (collagen type I alpha 2 chain)
- PTGIS (prostaglandin I2 synthase)
